# AUCAAAG

Organism: Mus musculus
Source: miEAA, miRBase Seed family mature

microRNAs (2):
- mmu-miR-291a-5p
- mmu-miR-291b-5p
